# intrinsic apoptotic signaling pathway in response to DNA damage by p53 class mediator

Organism: Homo sapiens
Source: miEAA, miRPathDB GO Biological process mature

microRNAs (26):
- hsa-miR-125a-5p
- hsa-miR-125b-5p
- hsa-miR-126-3p
- hsa-miR-153-3p
- hsa-miR-17-5p
- hsa-miR-181a-5p
- hsa-miR-182-5p
- hsa-miR-200b-3p
- hsa-miR-200c-3p
- hsa-miR-22-3p
- hsa-miR-25-3p
- hsa-miR-328-5p
- hsa-miR-34a-5p
- hsa-miR-429
- hsa-miR-4447
- hsa-miR-4472
- hsa-miR-451a
- hsa-miR-503-5p
- hsa-miR-595
- hsa-miR-615-3p
- hsa-miR-663a
- hsa-miR-6795-5p
- hsa-miR-6885-5p
- hsa-miR-6887-5p
- hsa-miR-708-5p
- hsa-miR-7109-5p
